Organism: Macaca mulatta
Source: Gene Ontology annotations
Aspect: biological process
Evidence codes: IBA biological aspect of ancestor; IEA electronic annotation; ISS sequence or structural similarity

Genes annotated directly (5):
- GABRA1 (gamma-aminobutyric acid type A receptor subunit alpha1): involved in, IEA; IBA
- GABRA2 (gamma-aminobutyric acid type A receptor subunit alpha2): involved in, IEA; IBA
- GABRB2 (gamma-aminobutyric acid type A receptor subunit beta2): involved in, IEA; ISS
- GABRG2 (gamma-aminobutyric acid type A receptor subunit gamma2): involved in, IBA; IEA
- LGI2 (leucine rich repeat LGI family member 2): involved in, IBA; IEA

Genes annotated directly: involved in, IEA (9):
- CBLN4 (cerebellin 4 precursor)
- CLSTN2 (calsyntenin 2)
- DAG1 (dystroglycan 1)
- GABRB3 (gamma-aminobutyric acid type A receptor subunit beta3)
- HAPLN4 (hyaluronan and proteoglycan link protein 4)
- NLGN2 (neuroligin 2)
- NPAS4 (neuronal PAS domain protein 4)
- PLXNB1 (plexin B1)
- SRGAP2 (SLIT-ROBO Rho GTPase activating protein 2)

Genes annotated directly: involved in, IBA (7):
GABRA3, GABRA4, GABRA5, GABRA6, GABRE, GABRG1, GABRG3

GO term: inhibitory synapse assembly
The aggregation, arrangement and bonding together of a set of components to form an inhibitory synapse.
Identifier: GO:1904862
Synonyms: inhibitory synapse formation
Parent terms: is a synapse assembly
